# r6 part of ventral gigangocellular reticular area

Organism: Mus musculus
Source: Enrichr library Allen Brain Atlas
Set type: genes expressed above or below the brain average in a brain structure
Resource: http://www.brain-map.org/

Up-regulated or higher (301):
Kcnj16, Rassf2, Ifngr2, Nbr1, Pgrmc2, Zbp1, Stab1, Gngt1, Taf1, Mcm3, C12ORF65, Pkmyt1, Med8, Rchy1, Usp42, Allc, Isoc1, Slc16a4, Dytn, Panx3, Gcat, Tshz2, C11ORF94, Impa2, Cldn8,
Aph1b, Hspa13, Slc2a4, Spats1, Wdr18, Mki67, Itpr3, Msto1, CHST6, Edil3, TAS2R7, Gabra6, Myh7, C9ORF85, Fgf15, Pycr2, Tmprss11a, Ncoa4, Aqp5, Abcd3, Rbks, Dpy19l4, Fshr, Tmprss7, Il1f10,
Cd48, Prg3, MAGEA11, Adamtsl2, Mpp4, Sfrp4, Tnni3, Pyy, Rufy4, Vapb, TTC30A, Fggy, Cib2, Cimap1d, Zfp641, Cdc25a, Myom3, Spns3, Fads3, Spint4, Etnk2, Ahr, Nlrc5, Atl1, Abhd10,
Mrpl13, Slamf1, Clybl, Mrps28, Frmd4a, Ccne2, Frs3, Anln, Tchhl1, Dnajc5b, Thtpa, Ccr4, Best2, Zfhx4, Ercc6l, Shd, Cisd3, Dsg4, Daam2, Ccdc127, Rnf152, Folr2, Cdc42ep5, Upk1b, Dcaf10,
Klf2, Pon3, Serpini2, Rbm44, Klkb1, Nlrx1, Tmem170, Nemp2, Hsd17b2, Miox, Mnat1, Setbp1, Mlxipl, Adi1, Lmx1b, Hoxd10, Taar6, Brca2, Sncg, Pla2g6, Otor, Mis18bp1, Or2b11, Ppox, Cnn1,
Ccnb1, H1f8, Igf1, ZNF449, Shq1, Rcbtb2, SULT1C3, Vwa1, Tmem185b, Gpr45, Pcdhga11, TNFRSF10A, Abhd11, Jmjd4, Mbnl1, Acads, Ngfr, Thumpd2, Pdgfrl, Hcrtr2, Rfx6, Sgpp1, Arg1, Nod2, Pbld1,
Grik4, Gmps, Zfp503, Myo6, Angptl1, Bcl3, Nedd1, Pla2g4a, Psma8, Pag1, Il20rb, Pcdhga2, Or4q3, Dnase1, Krt36, Cdkn2b, Snx5, Tmc6, Mrpl32, Tm7sf2, Klhl15, Trim55, Cacng1, Ehmt1, Gstm1,
Fhit, Gbx2, Tph2, Lctl, Il2rg, Snrnp35, Ctrl, Hcrtr1, Rab9, Pot1a, Galr1, Ccs, Slc22a13, Neu4, Lysmd3, Rap2c, Apoc2, Impg1, Spesp1, Agr2, Itga11, Dnlz, Gfral, Slc26a8, Enkur,
Ttc29, Slc36a4, Tmem54, Il1b, Wnt7a, Grin3b, Mrm3, Hmmr, Gigyf2, Baz2b, Micos10, Trib3, Serpina11, Dynlt4, Atg5, Nsdhl, Shh, Aknad1, Pi4k2b, Lad1, C4ORF22, Dmrt2, Actr5, Rgs2, Tnip3,
C1QTNF9B, C10ORF11, Gjb5, Or10j5, Zfp488, Galm, Adamts10, Ocm, ZNF438, Slc6a4, Mgp, C19ORF44, Traf5, Lpin1, Irf1, Fbxo8, Slc25a31, Cmtm4, Slc6a6, Nxph2, TAS2R41, Acot8, Egf, Snx6, Sox5,
Anapc11, Slc67a1, Sell, Nlrc4, Fam135a, Chmp1a, Crat, Adgrf1, Spmap2l, Arpc1b, Ryk, Fabp5, Cdc5l, Rnf41, Zzef1, Mcm6, Nfam1, Cd274, Cnga4, Wwp2, Elf4, Slc2a5, Gtse1, Sspo, Zfp341,
Bcl10, Lrp2bp, Smpdl3b, Pilrb1, Creb3, Mpzl2, Syce3, Mybphl, Vps50, Slc38a5, Agpat3, Gja8, Heatr6, Ptpn18, Zcwpw1, Bard1, Or52d1, Myl12b, Antkmt, Eif4a3, Cop1, Cradd, Edem1, Frrs1, Tshr,
Rbm4b

Down-regulated or lower (300):
Atp4b, Shc3, Dnai2, Cplx3, Prkca, Rsl24d1, Batf3, Prm3, Cthrc1, Flt3l, Pax1, Arrb2, Rnft1, U2af2, Lzts2, Scai, Luc7l2, Dock6, Rccd1, Gpr63, Mpig6b, C19ORF70, Zfp92, Neurog3, Spdya,
Zfp335, Npr3, Arhgdib, C1ORF234, Acot1, Atp6v1c1, Fgfbp1, ZNF729, Fbxl5, Per2, B9d1, Il17f, Hnrnpm, Tmem19, Clrn1, Prpf4b, Or14j1, B2m, Slc2a12, Lipm, Sgms2, Srsf11, Rapgefl1, Chrna3, Marchf3,
Pdxp, Krt1, Ttc36, Wdr19, Wdpcp, Araf, Bcl2l14, Pawr, Rragd, Septin12, Tafa2, Traf4, Raver2, Uba1, CALML5, Tsnaxip1, Rgl2, Lhfpl4, Slc7a11, C7ORF62, C11ORF74, Themis, Sult1b1, Ntrk1, Prkg1,
Acot9, Bsx, Chtf8, Zgpat, Zfp692, Sstr1, Slc12a9, Pwwp2b, Ccr10, Safb, Syt1, Kpna6, Armcx6, Rdh14, C1ORF189, Tmprss11e, Cntnap4, Cabp2, Atf1, Xrcc1, Cspg4, Mapk7, Upk1a, Rai2, Cfap53,
Xrcc4, Gprc5a, Cdkl3, Rdh5, Mmp13, Zmiz1, Pik3r6, Upk3b, Ap4e1, Trpa1, Evc2, Saxo4, Bnip1, Plek, Stox1, Ppp1r3c, Khdrbs1, Me3, Arhgap45, Cwc27, Celf2, Il7r, Pdss2, Mrpl38, Usp30,
Rapgef3, Scn3a, Syt6, Secisbp2, LOC390937, Cenpe, Stk32b, Rfc1, Rnf25, Map3k2, Npl, Il18rap, Rps20, Serpine1, C1qtnf5, Pou3f2, Gpbp1, Rbm20, Clip1, H2ac15, Nqo2, Erich1, Cyp27b1, Nme6, Cd47,
Lrrc43, Fam107b, Ninj2, Papss2, Hoxb9, Oplah, Arl13b, Wdr37, Ddr2, Lipc, C1ORF198, Slc2a9, Papola, Tmem107, Psip1, Rab23, Zfyve1, Fbxl14, Tas2r131, Ttyh1, Eef1akmt2, Mark2, Stag1, Casz1, Il10,
Insrr, Vasn, Myo15a, Exoc3l2, Hdgfl3, Gpr83, Optc, Lactb2, Glra3, Fam111a, Dapl1, Ankrd40, Zfp518b, Sap30bp, Slc30a2, ZNF606, Grap, Pigs, Plat, Hexd, Spata18, Kctd13, Narf, Cib4, Trank1,
Slc39a4, Rbm12, Piga, Tmed7, TAS2R16, Tas1r2, Zmynd10, Il20, Htr7, Smc4, Lpp, Thbs1, Kbtbd4, Cabp5, Qrfpr, Pcdhb15, Popdc1, Tbc1d20, C6ORF201, Htra3, C1ORF192, Drd3, C1rl, Slc22a1, Dbr1,
C6ORF163, Stk11, Upf3a, Vmo1, Zcchc24, Slco2b1, Itpripl1, Ftsj1, Prdm11, Ltbp4, Zc3h12d, Lyar, Pdzd8, Depdc1b, Pdia2, Snapc3, Ednrb, Zc3h18, Ndc80, Smarce1, Hacl1, Lipf, Fam167a, Dyrk2, C1qa,
Rarg, Atxn3, Shisa4, Bhlhe23, Dmrtc2, Trp53i11, Kif2b, Morn4, Itpka, St8sia2, Fam47c, ZNF777, LOC100505767, Wdr41, Or2t1, Banp, Brwd3, Aqp3, ZNF91, Plxna2, Tmie, Rbm28, Zhx3, Map3k5, Slc44a1,
Eif4e, Eng, Itprip, Srd5a2, Ribc2, Hoxc10, Malt1, Celf3, Or5a1, Tmem196, C11ORF68, Sorcs2, Fabp1, Lamc3, Hspb7, Ankrd26, Lrit1, Dnajb5, Tbx19, Fxyd7, Nmi, CXORF57, Mboat2, Igfbp5, Spem1
